retinitis pigmentosa 93
Caenorhabditis elegans, Alliance of Genome Resources disease annotations

A retinitis pigmentosa characterized by mild to moderate rod-cone dystrophy with onset in the second or third decade of life. Patients have constricted visual fields with macular sparing and show mildly reduced visual acuity with mild to high myopia that has material basis in compound heterozygous mutation in the CC2D2A gene on chromosome 4p15.

Identifier: DOID:0061105
Synonyms: RP93
Parent terms: is a autosomal recessive disease; is a retinitis pigmentosa
Evidence codes: IEA electronic annotation

Associated genes (1):
- mks-6 (C2 domain-containing protein): implicated via orthology, IEA based on CC2D2A (Hsa)
